Organism: Canis lupus familiaris
Source: Gene Ontology annotations
Aspect: biological process
Evidence codes: IBA biological aspect of ancestor; IEA electronic annotation

Genes annotated directly (4):
- CTU2 (cytosolic thiouridylase subunit 2): involved in, IEA
- CTU1 (cytosolic thiouridylase subunit 1): involved in, IEA
- URM1 (ubiquitin related modifier 1): involved in, IEA
- MOCS3 (molybdenum cofactor synthesis 3): involved in, IBA; IEA

GO term: protein urmylation
Covalent attachment of the ubiquitin-like protein URM1 to another protein.
Identifier: GO:0032447
Parent terms: is a protein modification by small protein conjugation
